Gene set: nuclear nucleosome
Species: Homo sapiens
Database: Harmonizome dataset COMPARTMENTS Curated Protein Localization Evidence Scores
Description: A complex comprised of DNA wound around a multisubunit core and associated proteins, which forms the primary packing unit of DNA in the nucleus into higher order structures. (Gene Ontology, GO_0000788)
Set type: cellular component
Association: protein-cellular component associations by integrating evidence from manual literature curation
Measurement: association by literature curation

Genes (9):
MPHOSPH8, H2AB1, H2AB3, H2AB2, H3-3B, H3-3A, H2AC25, TCF3, IRF4
